Organism: Saccharomyces cerevisiae S288C
Source: Alliance of Genome Resources disease annotations
Evidence codes: IEA electronic annotation

Associated genes (2):
- SNF2 (SWI/SNF catalytic subunit SNF2): implicated via orthology, IEA based on SMARCA4 (Hsa)
- STH1 (RSC chromatin remodeling complex ATPase subunit STH1): implicated via orthology, IEA based on SMARCA4 (Hsa)

Disease: rhabdoid tumor predisposition syndrome 2
A rhabdoid tumor predisposition syndrome that has material basis in heterozygous germline mutation in the SMARCA4 gene on chromosome 19p13.
Identifier: DOID:0060997
Synonyms: RTPS2
Parent terms: is a rhabdoid tumor predisposition syndrome
